# negative regulation of axonogenesis

Organism: Homo sapiens
Source: miEAA, miRPathDB GO Biological process mature

microRNAs (6):
hsa-miR-133b, hsa-miR-200c-3p, hsa-miR-21-5p, hsa-miR-218-5p, hsa-miR-487a-3p, hsa-miR-543
